# kidney smooth muscle cell differentiation

Organism: Mus musculus
Source: Gene Ontology annotations
Aspect: biological process
Evidence codes: IMP mutant phenotype

The process in which a relatively unspecialized cell acquires specialized features of a smooth muscle cell in the kidney.

Genes annotated directly (1):
- Tshz3 (teashirt zinc finger family member 3): involved in, IMP PMID:18776146

Identifier: GO:0072195
Parent terms: is a smooth muscle cell differentiation; is a cell differentiation involved in kidney development; part of kidney smooth muscle tissue development
